positive regulation of glomerular mesangial cell proliferation
Mus musculus, Gene Ontology annotations

Any process that increases the frequency, rate or extent of glomerular mesangial cell proliferation.

Identifier: GO:0072126
Parent terms: is a regulation of glomerular mesangial cell proliferation; is a positive regulation of cell proliferation involved in kidney development
Regulates: positively regulates glomerular mesangial cell proliferation
Child terms with annotated genes: positive regulation of glomerular metanephric mesangial cell proliferation (1)
Aspect: biological process
Evidence codes: IEA electronic annotation; ISO sequence orthology; ISS sequence or structural similarity

Genes annotated directly (4):
- Pdgfb (platelet derived growth factor subunit B): involved in, ISS; ISO
- Il6ra (interleukin 6 receptor, alpha): involved in, ISO
- C3ar1 (complement component 3a receptor 1): involved in, ISO
- C3 (complement component 3): involved in, ISO

Genes annotated directly: involved in, ISO; IEA (4):
- Itgb3 (integrin beta 3)
- Cflar (CASP8 and FADD-like apoptosis regulator)
- Serpinb7 (serine (or cysteine) peptidase inhibitor, clade B, member 7)
- Pdgfd (platelet-derived growth factor, D polypeptide)

Further genes annotated to more specific terms (1):
Egr1
